mitochondrial complex IV deficiency nuclear type 22
Homo sapiens, Alliance of Genome Resources disease annotations

A COX deficiency, benign infantile mitochondrial myopathy that has material basis in homozygous mutation in the COX16 gene on chromosome 14q24.2.

Identifier: DOID:0070507
Synonyms: MC4DN22
Parent terms: is a autosomal recessive disease; is a COX deficiency, benign infantile mitochondrial myopathy
Evidence codes: IAGP association of genotype and phenotype

Associated genes (1):
- COX16 (cytochrome c oxidase assembly factor COX16): implicated, IAGP
